Gene list: ZFP281 18358816 ChIP-ChIP MESCs Mouse
Species: Mus musculus
Database: Enrichr library ChEA 2022
Study: PMID:18358816
Set type: target genes near binding peaks of a transcription factor in ChIP experiments
Resource: https://maayanlab.cloud/chea3/

Genes (419):
Slco4c1, Susd4, Mmp11, Nfyc, Klhdc8b, Nxph3, Slc3a2, Lef1, Ube2i, Prmt8, Hoxb4, Gabpa, Cdk5rap1, Tbx6, Serbp1, Itgav, Ptk7, Cacnb3, Ung, Hdgf, Lbr, Plekha4, Cbx6, Cyp4x1, Cdkl3,
Tfrc, Prkg1, Map3k1, Rhbdl3, Chrd, Olig2, Dnmt3l, Itga5, Pla2g10, Pnpla6, Gap43, Celsr1, Skp2, Zfp36l1, Dag1, St13, Dpyd, Cbx8, Wnt9a, Pou5f1, Lefty2, Lmbrd2, Setd5, Cchcr1, Sulf2,
Rab35, Tmem40, Slc39a4, Arnt, Sh3bp4, Kcnc2, Ccnd2, Mllt6, Map3k12, Mybl2, Wnt5a, Plk3, Hyal1, Dap3, Rara, Gsk3b, Smad7, Fzd8, Fmn1, Lgals12, Htr1b, Fbxo16, Taf10, Brms1, Mecr,
Sertad3, Cd38, Foxb1, Mto1, Aire, Dst, Zfpm2, Hrk, Glul, Ldb1, Dnajb12, Ewsr1, Stat1, Dbi, Fbxo15, Cacna1h, Pcdhgc5, Mtch1, Ddx50, Psmb3, Stat3, Zbtb7b, Gbx2, Folr1, Trim8,
Amotl2, Dido1, Socs2, Kcnk9, Abcg2, Abhd8, Pcdhgc4, Def8, Scrt1, Msx1, Adh5, Cldn4, Wsb2, Ccnd1, Slc25a12, Sfrp1, Ptma, Rmi1, Snrpn, C1ql3, Meis1, Nup50, Hspa12b, Nr2f2, Vat1,
Pdgfa, Adam15, Bmf, Cdc42ep4, Nipsnap1, Dll1, Rarg, Rnf5, Creb3, Mapk11, Pcdh1, Matr3, Gprc5c, Slc6a7, Apoc1, Socs3, Nkx2-3, Asxl1, Nr3c1, Nanos3, Alkbh2, Stc2, Arv1, Ldhb, Foxh1,
Dtl, Slc25a3, Hes5, Trib3, Eef1a2, Adh7, Sema6a, Ccdc126, Nrbf2, Ntf3, Uchl5, Otx2, Bclaf1, Lrch4, Ppp1r16a, Rnd2, Tagln2, Inppl1, Tbl1xr1, Mllt1, Cabp7, Lrrn2, Hoxb13, Bnc1, Bccip,
Blvra, Mbd2, Mrpl34, Slc2a4, Alad, Runx1, Ddx5, Rhoc, Cdk6, Slc7a9, Ccne1, Itm2c, Ralgps2, Upp1, Cops3, Camk2n1, Rhbdd3, Trim25, Uchl1, Tmem147, Anp32a, Rtn3, Gpa33, Mest, Fzd5,
Bcl11b, Ulk1, Bivm, Dnaja1, Hmg20a, Ptpn12, Wfikkn2, Xpnpep3, Srrm2, Mog, Spry2, Ppm1j, Cripto, Ube2g1, Ube2b, Lrrc46, Hic2, Msrb2, Thoc6, Slc25a4, Ypel3, Hdlbp, Fut9, Mrpl10, Ppp1r15b,
Cldn6, Ctsd, Tcf19, Nrarp, Mllt10, Trim32, Sdc4, Hoxb1, Slc20a1, Tbl1x, Sox2, Rnh1, Gpx1, Adamts1, Trim28, Tbx3, Rassf7, Bdnf, Lig3, Kcnq2, Ndor1, Capns1, Bnip1, Fscn1, Chd9,
Ptch1, Slc25a10, Aff4, Slc5a5, Evx1, Pax5, Soat2, Emb, Mmp9, Nfia, Klf16, Hspa4, Cfl1, Lhx9, Igsf8, Nck2, Klf9, Abhd14a, Parp9, Cbx1, Cbx3, Usp44, Ahdc1, Agpat1, Slc25a36,
Ptpru, Enah, Arpc2, Mus81, Lrrc2, Ahsa1, Best1, Hmga2, Ccr6, Ecel1, Tmem54, Arl4c, Gemin4, Foxd3, Gripap1, Foxl2, Skil, Ssbp3, Morf4l1, Snurf, Gapdh, Zfp3, Prkce, Six2, Rsl1d1,
Dtx3l, Zmynd19, Fzd2, Cacna1g, Ephb4, Ric8b, Tpp1, Mef2d, Abr, Hyal2, Lrig3, Tcea3, Tnfrsf12a, Ubap2l, Nanog, Ppp3cc, Shoc2, Hoxc12, Igsf3, Lhx1, Myh10, Scamp5, Grhl3, Brd2, Tarbp2,
Fzd3, Mt3, Fkbp10, Sox12, Hdac2, Gadd45g, Trim23, Zcwpw1, Ubb, Cyyr1, Pfdn1, Igf2bp1, Chn1, Usp22, Vgf, Cdk5r2, Cdkn2a, Atg10, Ints7, Rpl18a, Csde1, Pcbp4, Apom, Cited2, Slc37a2,
Cst3, Tspan4, Zic2, Hunk, Slc38a4, Prmt1, Irf1, Alkbh5, Ube2l3, Dnmt3a, Ect2, Wdr75, Irx3, Cyb5r1, Spred2, Itga3, Nf1, Irgq, Gtf2i, S100pbp, Tmem9, Bcat2, Lrp5, Tbkbp1, Zc3hav1,
Pank4, Yap1, Src, Mycn, Slc17a7, Dyrk3, Ubqln1, Tle3, Rad23b, Kcnk13, Usp9x, Phyh, Ccdc71, Rfx4, Set, Cacna1e, Zic5, Rhob, Igsf9, Sh3bp1, Cbx7, Rhof, Cdh7, Hcfc1r1, Ptrh2,
Wdr6, Trappc3, Mogat2, Sprn, Bak1, Snx30, Rnf38, Mcts1, Mdm4, Pfkm, Mpzl1, Isl1, Kifc3, Mical1, Tmem26, Zfp36, Hmga1, Dzip1l, Dhx9
